Organism: Homo sapiens
Source: MSigDB 2026.2.Hs, GO molecular function

Members (5):
- KMT5C (lysine methyltransferase 5C)
- PRDM9 (PR/SET domain 9)
- SETD4 (SET domain containing 4)
- KMT5B (lysine methyltransferase 5B)
- TP53BP1 (tumor protein p53 binding protein 1)

Set: GOMF_HISTONE_H4K20ME_METHYLTRANSFERASE_ACTIVITY
histone H4K20me methyltransferase activity
Exact source: GO:0140941
